Pathway: Glucose-6-phosphate Dehydrogenase Deficiency
Species: Mus musculus
Database: SMPDB, Enrichment Map gene sets
Identifier: SMP0120583
Note: members projected from human orthologs

Genes (13):
Rpia, Tktl1, Pfkm, Prpsap1, Rbks, H6pd, Taldo1, Fbp2, Aldob, Dera, Gpi1, Rpe, Pgd
